# immunodeficiency 32A

Organism: Mus musculus
Source: Alliance of Genome Resources disease annotations
Evidence codes: IEA electronic annotation

A dendritic cell deficiency characterized by marked loss of CD11C-positive/CD1C dendritic cells and increased susceptibility to mycobacterial infections that has material basis in heterozygous mutation in the IRF8 gene on chromosome 16q24.1.

Associated genes (1):
- Irf8 (interferon regulatory factor 8): implicated via orthology, IEA based on IRF8 (Hsa)

Identifier: DOID:0111986
Synonyms: CD11C-POSITIVE/CD1C-POSITIVE DENDRITIC CELL DEFICIENCY, AUTOSOMAL DOMINANT; IMD32A; IMMUNODEFICIENCY 32A, MYCOBACTERIOSIS, AUTOSOMAL DOMINANT; IRF8 deficiency, autosomal dominant; Mendelian susceptibility to mycobacterial diseases due to partial interferon regulatory factor 8 deficiency; Mendelian susceptibility to mycobacterial diseases due to partial IRF8 deficiency
Parent terms: is a autosomal dominant disease; is a dendritic cell deficiency
